# PMC9473489-CTM2-12-e990-s010.xlsx-five Down DEGs list-Unnamed 13

Organism: Homo sapiens
Source: Enrichr library Rummagene signatures
Set type: gene sets mined from supplementary tables of open-access papers
Resource: https://rummagene.com/

Labelled down (31):
ARMC5, CDCA5, CDK9, CEP250, CNNM2, CPLANE2, CUL9, ENG, HRH2, INCA1, IQCC, IRAK2, JAKMIP3, KLF2, LTB4R, MTMR3, NEU3, PAQR7, PLVAP, PRKD2, PSTPIP1, RAD51D, RASA3, RSRP1, SERINC4,
SMPD3, TMEM92, TRIM14, ZFP41, ZNF646, ZNF707

Study: PMC9473489
